# ZFP42 (ZFP42 zinc finger protein)

Organism: Homo sapiens
Source: ChEA3 tissue library, heart
Content: genes co-expressed with the factor in samples of this tissue

Co-expressed genes (300):
FOXH1, EPHA1, EPHX3, FGF19, KDF1, GUCA1A, KRTCAP3, AP1M2, EEF1A1P17, TMEM125, RPSAP28, CYP2S1, RP11-759L5.2, GNG4, NKX1-2, SEPHS1, GABRQ, FGF4, C19orf84, RPSAP11, RP11-214N15.5, CARMIL2, RP11-389O22.4, NLRP7, ADGRG5,
ETV4, SEMA6A, RP11-388B24.4, DPPA2, RPS23P7, RP11-166J22.1, UBBP1, GPR143, FOXA3, RPL10L, TMEM132D, VRTN, GLDC, CBLC, AC104131.1, LEFTY1, CRIPTO, LARGE2, L1TD1, KRT8P5, RP11-307I14.2, DRAXIN, RP11-343B5.1, LSR, EEF1A1P15,
RPL4P3, CALB1, RPL39L, CRYGEP, DPEP3, RP11-543B16.2, KLK8, PHC1, CLDN7, PALM3, RP11-229A12.2, RP11-44N17.1, TERT, KIF5A, RP11-104D3.2, FOXI3, RPS15AP25, CKMT1A, RP3-406A7.1, RP11-204K16.1, SYT6, NLRP2, P2RX2, RASAL1, CFAP95,
RP11-296A18.5, MATK, CPNE9, LHFPL4, RP11-28P17.3, HHLA1, CTD-2061E19.1, PKMYT1, POTEKP, PRSS8, FOXB1, SPINT1, FAM120A2P, RP11-538P18.1, CLDN6, CRYGD, USP44, CRYBG2, SERPINB9, MAD2L2, RP11-126D17.1, CRB3, PSRC1, RP11-147K6.2, CLN8,
FBXO2, KCNQ2, AC104076.2, DNMT3B, AC068137.13, GAPDHP65, RP11-347C18.1, CLDN3, PMAIP1, RTP1, CARMIL3, GAPDHP29, CKMT1B, CAPG, EEF1A1P27, NANOGP8, C13orf42, CTC-458A3.1, AC114755.4, PAK1, CTB-85P21.1, ACTBP2, SMIM24, MAGEA4, FCHO1,
AC108039.1, GAPDHP63, RP1-182O16.1, MEIOB, GRHL3, GAPDHP44, NMU, CORO2A, RPS8P3, RP11-440K22.1, LMTK3, FA2H, CRIPTO3, UBBP4, RP11-864N7.2, RPL7AP38, SELENOV, RNASEH2A, ECEL1, PDZD4, GRB7, POU5F1, VASH2, TFAP2C, RPRM,
RPL34P33, ZDHHC22, AC006445.6, FAM220CP, TCERG1L, SNRPA, RND2, FBXL16, RHOV, CDCA5, CDC20, PRKCG, RP11-240B13.2, SOX2, C1QL2, HTR3A, RPL10P1, SUSD3, LPAR2, SCGB3A2, KLK13, SYN3, RPS4XP21, RPL18P13, NPM1P50,
CRABP1, GAPDHP51, RP11-313E4.1, PIM2, DBNDD1, DCAF12L1, VSTM2B, HTR2C, TERF1, ESRP2, RP4-803A2.1, RP3-406A7.3, HMGB3, ZSCAN10, EEF1A1P7, ARHGEF16, TOP1MT, CD24, ALDOAP2, RP11-481K9.4, FAM131B, AC016712.2, RBM46, HMGA1P6, CHGA,
RTBDN, CDX4, RP11-640N20.6, GDF3, EEF1B2P2, CAMKV, KREMEN2, FGFR4, RPL7P5, AC016577.1, RP11-490K7.1, C2CD4C, GABRA5, TKT, UNC5A, AC009413.2, RPS15AP9, ZNF589, RCC2, FBL, RPL17P51, RP11-109P14.8, NUDT10, SULT4A1, UTF1,
C1orf94, RPS17P2, RP11-543E8.2, SALL3, CNMD, SALL2, RPS6KA1, EEF1A1P38, SLC4A11, ABRACL, MAP7, SBK1, PIPOX, SYT5, CD164L2, RP11-356M20.1, FRAT2, ASS1P6, CLIC1P1, RPL17P20, TESMIN, CHEK2, GALNT3, ZIC2, RP3-486I3.4,
GAP43, TAFA5, KLRG2, ZNF165, DENND1C, COX6B2, PDE6G, NANOGP2, FKBP1B, ALPG, EEF1A1P24, AF131215.1, EEF1A1P12, MAGEA2B, ZNF581, GPC2, CNIH2, TUBB8, RTN4R, PIMREG, TUBB8P7, GDAP1L1, RP11-329A14.2, PLAAT5, PHF21B,
RP4-570O12.2, RP1-146I3.1, PRR35, RPLP1P11, ELMO3, HES3, BRSK2, PABPC1L2B, RPS3AP22, MAGEB17, MFSD6L, CDH1, SLC7A3, CCDC92B, RP11-277E18.2, PCSK9, AEN, PMEL, ALDOAP1, BCL2L12, ECEL1P1, TP73, ANKRD24, RPSAP25, RCE1
